Carcinoma breast triple negative
Homo sapiens, miEAA, MNDR precursor

microRNAs (8):
hsa-mir-27a, hsa-mir-16-1, hsa-mir-15a, hsa-mir-30e, hsa-mir-34a, hsa-mir-493, hsa-mir-15b, hsa-mir-155
